# TRIM68

Organism: Homo sapiens
Source: Harmonizome dataset Pathway Commons Protein-Protein Interactions
Set type: interacting protein
Association: protein-protein associations from low-throughput or high-throughput protein-protein interaction data
Measurement: association by data aggregation

tripartite motif containing 68. This gene encodes a member of the tripartite motif-containing protein family, whose members are characterized by a "really interesting new gene" (RING) finger domain, a zinc-binding B-box motif, and a coiled-coil region. Members of this family function as E3 ubiquitin ligases and are involved in a broad range of biological processes. This gene regulates the activation of nuclear receptors, such as androgen receptor, and has been implicated in development of prostate cancer cells, where its expression increases in response to a downregulation of microRNAs. In addition, this gene participates in viral defense regulation as a negative regulator of interferon-beta. Alternative splicing results in multiple transcript variants. [provided by RefSeq, Jan 2015] (NCBI Entrez Gene Database, 55128)

Genes (11):
UBE2U, UBC, TFG, BTN1A1, HNRNPL, AR, KAT5, UBE2D3, VIM, HSP90B1, NLRP1

Link: http://www.ncbi.nlm.nih.gov/gene/55128
